ZFP82 (ZFP82 zinc finger protein)
Homo sapiens, ChEA3 tissue library, liver

Content: genes co-expressed with the factor in samples of this tissue

Co-expressed genes (300):
ZNF677, ZNF14, ZNF431, ZNF829, ZNF551, SANBR, ZNF426, ZNF714, ZNF93, ZNF738, CEP135, ZNF382, ZNF286A, MBD5, CERS5, ZNF555, ZNF430, FBXL2, CDKAL1, RP11-382A20.3, ZNF43, ZNF624, SMAD2, ZNF792, SSBP2,
TMSB15B, ZFP30, GNAI3, LINC02210, ZNF506, ZNF85, ZNF625, ZNF708, ZNF626, RNFT2, ZNF737, RPGRIP1L, PINLYP, ZNF660, BCAS4, SCN3B, STARD3NL, DDHD2, GNPDA2, ZNF766, ZNF8, HDAC2, PPP1R12A, DPF2, ZNF283,
TSPYL3, ANKRD36, CDK4P1, PACRGL, ZNF549, ZNF486, ZNF880, CLHC1, ZNF347, AC063976.7, ZNF260, ORAI2, NEDD1, SUSD1, GUSBP3, ATRX, ZNF101, MTF2, CTD-2013N17.1, IZUMO2, ZNF571, ZNF518B, TRDMT1, CIMIP5, ZNF28,
FER, ZNF568, LETM2, RNF24, SEPTIN7, ZNF793, FIP1L1, POFUT3, SLC7A14, CCSER1, ZNF292, RP11-169L17.3, PWWP2A, EIF4E, PEAK1, FKBP14, ZNF567, MLANA, ZNF585A, ZNF724, ZNF667, XKR6, RFX3, DRAXIN, HSF2,
PDZD7, RP11-313J2.1, KMT2E, RO60, ARID2, ZNF610, ZNF611, ZC2HC1A, MSANTD3-TMEFF1, USP37, CEP89, HINFP, METTL9, ZNF234, FAXC, GUSBP5, MAP3K7, UBE3D, PDCD6IPP2, ZNF285, RCN2, MAP4K5, SENP5, ZNF439, ATP1A4,
BARD1, ZNF91, HACE1, SMG1P5, CNOT2, C2orf81, CSTPP1, FOCAD, POFUT4, ACTR8, ZNF565, RP11-255H23.2, ZNF681, WDR41, C18orf54, CDK17, USP33, SLC39A10, ZNF136, ZNF876P, OPRD1, CEP128, ARID4B, SLC4A8, PLAG1,
STON1, ZNF543, ZNF233, COG5, PRDM5, DNAJC18, RUFY2, CEP85L, UGGT2, CEP126, TAF1B, TMEM236, ARL6IP6, ZNF827, IGF2BP3, G2E3, ZNF124, CWC27, LRRC57, ZNF440, SNAPC3, ZNF492, ESCO1, PKNOX1, NSD3,
ZNF100, CRYBB2P1, ZNF461, RP11-437B10.1, MEIOC, HNRNPLL, PRMT2, ERC2, ZNF649, CFAP107, KDM5B, ZNF200, ZNF701, GRAMD4P3, DNAH10OS, MED17, ARL10, UNC79, CHST6, CACNG8, EXOC1, CEP170P1, PPP5D1P, ZSCAN12, THOC2,
COLEC12, PHF20, THUMPD1, IFT52, AGO3, PAPSS1, FUT8, PRPF40A, PACC1, AP3B1, TRIM13, TEX10, ZNF215, ZBTB34, HTN3, TRIM59, CASP3, CSPG4P12, ZNF678, COA1, GPBP1, UHRF2, NPFFR1, KCNA7, ZNF253,
TSGA10, OR7D2, WDFY1, STPG1, SPATS2, MATR3, RNF8, ZNF620, EMSY, MTMR2, KCNK6, ARB2A, PHIP, POLR2M, SGTB, HTN1, ZNF250, ZNF143, DDX50P1, ANKRD36C, FAR1, ZNF713, ZIK1P1, ZNF527, ZSCAN25,
CEP68, CENPK, CENPL, ZNF791, ELAPOR2, PCDHA9, TTC3, KHDC1, ABRAXAS1, TCF23, KIR3DX1, ASB18, MACIR, SUPT3H, NEGR1, REST, RP11-111M22.2, HELB, PCNX4, SAG, DNM1L, RNF34, DNAH9, MYCBPAP, MMS22L,
ZNF432, HNRNPC, GMEB1, FIG4, ZNF229, ZNF772, VPS13B, NSMAF, ZCCHC4, LNPEP, CHD9, MTRFR, GLTP, ZFP28, RAD51B, AP3M2, ZUP1, BEND6, KPNA5, SLC4A7, KMT2C, ZNF138, MEAK7, FAM227A, PCDHA4
